GO term: carnitine metabolic process
Species: Caenorhabditis elegans
Database: Gene Ontology annotations
Description: The chemical reactions and pathways involving carnitine (hydroxy-trimethyl aminobutyric acid), a compound that participates in the transfer of acyl groups across the inner mitochondrial membrane.
Identifier: GO:0009437
Synonyms: carnitine metabolism; vitamin Bt metabolic process; vitamin Bt metabolism
Parent terms: is a amino-acid betaine metabolic process
Child terms with annotated genes: carnitine metabolic process, CoA-linked (1); carnitine biosynthetic process (2)
Aspect: biological process
Evidence codes: IBA biological aspect of ancestor

Genes annotated directly: involved in, IBA (6):
cpt-1, cpt-3, cpt-4, cpt-5, cpt-6, W03F9.4

Further genes annotated to more specific terms (3):
- B0395.3 (Choline/carnitine acyltransferase domain-containing protein)
- gbh-1 (putative gamma-butyrobetaine dioxygenase)
- gbh-2 (Trimethyllysine dioxygenase, mitochondrial)
